microRNA set: phagolysosome assembly involved in apoptotic cell clearance (GO:0090387)
Species: Homo sapiens
Database: miEAA, GO Annotations indirect mature

microRNAs (49):
- hsa-miR-130a-3p
- hsa-miR-130b-3p
- hsa-miR-148a-3p
- hsa-miR-148b-3p
- hsa-miR-151a-5p
- hsa-miR-152-3p
- hsa-miR-155-5p
- hsa-miR-181c-3p
- hsa-miR-19a-3p
- hsa-miR-19b-3p
- hsa-miR-204-5p
- hsa-miR-211-5p
- hsa-miR-2115-3p
- hsa-miR-27a-3p
- hsa-miR-27b-3p
- hsa-miR-27b-5p
- hsa-miR-301a-3p
- hsa-miR-301b-3p
- hsa-miR-30a-5p
- hsa-miR-3120-3p
- hsa-miR-320a-3p
- hsa-miR-3529-3p
- hsa-miR-3666
- hsa-miR-3942-5p
- hsa-miR-409-5p
- hsa-miR-4295
- hsa-miR-4426
- hsa-miR-4446-5p
- hsa-miR-451a
- hsa-miR-454-3p
- hsa-miR-4647
- hsa-miR-4662b
- hsa-miR-4703-5p
- hsa-miR-4755-5p
- hsa-miR-487a-5p
- hsa-miR-487b-5p
- hsa-miR-5006-3p
- hsa-miR-513a-5p
- hsa-miR-518a-5p
- hsa-miR-520d-5p
- hsa-miR-524-5p
- hsa-miR-527
- hsa-miR-544a
- hsa-miR-548ao-5p
- hsa-miR-548at-5p
- hsa-miR-548ax
- hsa-miR-623
- hsa-miR-6832-3p
- hsa-miR-95-5p
